abdominal aortic aneurysm
Homo sapiens, Rat Genome Database disease ontology annotations

An aortic aneurysm that is located in the abdominal aorta.

Identifier: DOID:7693
Synonyms: AAA
Parent terms: is a aortic aneurysm
Evidence codes: EXP inferred from experiment; HEP high-throughput expression pattern; IAGP association of genotype and phenotype; IDA direct assay; IEP expression pattern; ISO sequence orthology

Genes annotated directly (75):
- PON1 (paraoxonase 1): susceptibility, IAGP PMID:18635682
- MYH11 (myosin heavy chain 11): IEP PMID:30004237
- LOX (lysyl oxidase): ISO PMID:10965315
- GPX3 (glutathione peroxidase 3): treatment, ISO PMID:21530968; ISO PMID:24337353
- MMP14 (matrix metallopeptidase 14): EXP from CTD PMID:19010778; IEP PMID:11877705; ISO PMID:15300177
- NOS2 (nitric oxide synthase 2): ISO PMID:15800493
- POSTN (periostin): IEP PMID:24260297; ISO PMID:24260297
- MMP13 (matrix metallopeptidase 13): IDA PMID:15156361
- CAV1 (caveolin 1): ISO PMID:24329494
- SMAD3 (SMAD family member 3): IAGP from ClinVar
- NCF1 (neutrophil cytosolic factor 1): EXP from CTD PMID:16864727
- MMP2 (matrix metallopeptidase 2): IEP PMID:11457749; ISO PMID:15238617; ISO PMID:15300177; 1 more | treatment, ISO PMID:21256058; ISO PMID:24484904
- PARP1 (poly(ADP-ribose) polymerase 1): EXP from CTD PMID:30354818
- MYLK (myosin light chain kinase): IAGP from ClinVar PMID:28492532
- MMP8 (matrix metallopeptidase 8): severity, IEP PMID:16432074
- PLA2G7 (phospholipase A2 group VII): IAGP PMID:11807372
- ELN (elastin): IAGP PMID:15944607 | treatment, ISO PMID:18585885
- CCL2 (C-C motif chemokine ligand 2): ISO PMID:18482727
- AGTR1 (angiotensin II receptor type 1): EXP from CTD PMID:22539767; ISO PMID:18451329
- IL4 (interleukin 4): ISO PMID:15238617
- IL10 (interleukin 10): ISO PMID:15238617
- FBN1 (fibrillin 1): IAGP from ClinVar PMID:25741868
- SLC19A1 (solute carrier family 19 member 1): susceptibility, IAGP PMID:18635682
- NONO (non-POU domain containing octamer binding): ameliorates, ISO PMID:31512366
- ACE2 (angiotensin converting enzyme 2): EXP from CTD PMID:25301841
- MTR (5-methyltetrahydrofolate-homocysteine methyltransferase): susceptibility, IAGP PMID:18635682
- MMP9 (matrix metallopeptidase 9): EXP from CTD PMID:17196988 | severity, IEP PMID:16432074 | treatment, ISO PMID:21256058
- COL3A1 (collagen type III alpha 1 chain): IAGP from ClinVar PMID:21637106
- COL11A1 (collagen type XI alpha 1 chain): IAGP from ClinVar PMID:17182944
- SELL (selectin L): ISO PMID:15998669
- CASP3 (caspase 3): ISO PMID:15238617
- HLA-DQA1 (major histocompatibility complex, class II, DQ alpha 1): IAGP PMID:17182961
- KNG1 (kininogen 1): ISO PMID:15238617
- HLA-DRB1 (major histocompatibility complex, class II, DR beta 1): IAGP PMID:16879749
- FASLG (Fas ligand): ISO PMID:15238617
- MTHFR (methylenetetrahydrofolate reductase): IAGP PMID:17398378
- ITGAV (integrin subunit alpha V): IDA PMID:16809548
- PTGS2 (prostaglandin-endoperoxide synthase 2): EXP from CTD PMID:16514081
- MMP3 (matrix metallopeptidase 3): ISO PMID:15238617
- HMOX1 (heme oxygenase 1): IAGP PMID:12182912
- MAPK8 (mitogen-activated protein kinase 8): IDA PMID:16311603
- TYMS (thymidylate synthetase): susceptibility, IAGP PMID:18635682
- GATM (glycine amidinotransferase): HEP PMID:22797469
- CSF2 (colony stimulating factor 2): ISO PMID:15238617 | severity, ISO PMID:15010288
- MTRR (5-methyltetrahydrofolate-homocysteine methyltransferase reductase): susceptibility, IAGP PMID:18635682
- FOLH1 (folate hydrolase 1): susceptibility, IAGP PMID:18635682
- AGT (angiotensinogen): EXP from CTD PMID:16514081
- P2RY12 (purinergic receptor P2Y12): ISO PMID:19028049
- MMP12 (matrix metallopeptidase 12): IDA PMID:16115023
- SERPINE1 (serpin family E member 1): ISO PMID:20554458
- NNMT (nicotinamide N-methyltransferase): susceptibility, IAGP PMID:18635682
- GPX1 (glutathione peroxidase 1): treatment, ISO PMID:21530968; ISO PMID:24337353
- EHF (ETS homologous factor): treatment, ISO PMID:14662712
- FTL (ferritin light chain): IAGP from ClinVar PMID:18414213
- EZH2 (enhancer of zeste 2 polycomb repressive complex 2 subunit): IEP PMID:31028191
- IFNG (interferon gamma): ISO PMID:15238617
- DAPK1 (death associated protein kinase 1): EXP from CTD PMID:34796763
- ACE (angiotensin I converting enzyme): treatment, ISO PMID:24602481
- ADM (adrenomedullin): IEP PMID:16524566
- TGFBR1 (transforming growth factor beta receptor 1): IAGP from ClinVar PMID:25741868
- ITGAM (integrin subunit alpha M): IEP PMID:33749307 | ameliorates, ISO PMID:33749307
- FLNA (filamin A): IAGP from ClinVar
- SORT1 (sortilin 1): IAGP PMID:28698188
- IL1B (interleukin 1 beta): ISO PMID:15238617
- AHCY (adenosylhomocysteinase): susceptibility, IAGP PMID:18635682
- CRP (C-reactive protein): IEP PMID:30004237
- MIR363 (microRNA 363): IEP PMID:31028191
- MTHFD1 (methylenetetrahydrofolate dehydrogenase, cyclohydrolase and formyltetrahydrofolate synthetase 1): susceptibility, IAGP PMID:18635682
- DAB2IP (DAB2 interacting protein): EXP from CTD PMID:20622881; IAGP PMID:20622881; IEP PMID:31028191 | sexual dimorphism, IAGP PMID:28698188
- FTO (FTO alpha-ketoglutarate dependent dioxygenase): IEP PMID:32042813
- APOE (apolipoprotein E): ISO PMID:10841519 | disease progression, IAGP PMID:10848855
- MMP1 (matrix metallopeptidase 1): IDA PMID:16293969
- SOD2 (superoxide dismutase 2): EXP from CTD PMID:17196988; ISO PMID:17196988
- NR1H3 (nuclear receptor subfamily 1 group H member 3): IEP PMID:16311343
- TIMP4 (TIMP metallopeptidase inhibitor 4): ISO PMID:15238617

Shown not to apply (3):
- MMP12 : no association, IAGP PMID:16082623
- MMP13 : no association, IAGP PMID:15944607
- MMP2 : no association, IAGP PMID:16458924
